Wrist drop
Homo sapiens, Human Phenotype Ontology gene annotations

A condition in which the affected individual cannot extend the wrist, which hangs flaccidly.

Identifier: HP:0031189
Parent terms: is a Upper limb muscle weakness

Genes with this phenotype in their diseases (8):
- LDB3 (LIM domain binding 3): Late-onset distal myopathy, Markesbery-Griggs type (ORPHA:98912, occasional)
- NF2 (NF2, moesin-ezrin-radixin like (MERLIN) tumor suppressor): Full NF2-related schwannomatosis (ORPHA:637, occasional)
- CADM3 (cell adhesion molecule 3): Charcot-Marie-Tooth disease, axonal, type 2FF (OMIM:619519, 1/4)
- DST (dystonin): lethal congenital contracture syndrome 12 (OMIM:621511, 1/1)
- ACTA1 (actin alpha 1, skeletal muscle): Scapulohumeroperoneal Myopathy (OMIM:616852, 10/11)
- PLOD1 (procollagen-lysine,2-oxoglutarate 5-dioxygenase 1): Kyphoscoliotic Ehlers-Danlos syndrome due to lysyl hydroxylase 1 deficiency (ORPHA:1900, very rare)
- REEP1 (receptor accessory protein 1): spinal muscular atrophy, distal, autosomal recessive, 6 (OMIM:620011, 1/1)
- MORC2 (MORC family CW-type zinc finger 2): Charcot-Marie-Tooth disease axonal type 2Z (OMIM:616688, 1/4)
